combined oxidative phosphorylation deficiency 48
Rattus norvegicus, Rat Genome Database disease ontology annotations

A combined oxidative phosphorylation deficiency that has material basis in homozygous or compound heterozygous mutation in the NSUN3 gene on chromosome 3q11.2.

Identifier: DOID:0112112
Synonyms: COXPD48; NSUN3-RELATED CONDITION
Parent terms: is a autosomal recessive disease; is a combined oxidative phosphorylation deficiency
Evidence codes: ISO sequence orthology

Genes annotated directly (1):
- Nsun3 (NOP2/Sun RNA methyltransferase 3): ISO from OMIM; ISO from ClinVar PMID:25741868
